PFOCR Pathway Figure Associations 2024
Organism: Homo sapiens
Source: Harmonizome
Sets of genes/proteins extracted from pathway figures in research publications using optical character recognition, updated for 2024

PMC3089575__F8: PC, PEMT, PSD, TG
  Proposed interconnection between PE synthesis and conversion (PL interconversion triad) during LD biosynthesis (Pathway Figure Optical Character Recognition, )
PMC3060774__F3: BPTF, CHD1, MBD3, NANOG, SOX2
  Chromatin remodelling during development (Pathway Figure Optical Character Recognition, )
PMC3065553__F5: CYP2C9, CYP2D6, CYP3A4, UGT1A1, UGT1A3, UGT2B7
  Metabolic pathway for pitavastatin (Pathway Figure Optical Character Recognition, )
PMC3021368__F5: BCL2, CTLA4, FOXO3, SOD2
  Foxo3 controls DCs functions (Pathway Figure Optical Character Recognition, )
PMC3141028__F4: ACE, CIT, ELL
  13C Metabolic Flux Analysis Identifies an Unusual Route for Pyruvate Dissimilation in Mycobacteria which Requires Isocitrate Lyase and Carbon Dioxide Fixation (Pathway Figure Optical Character Recognition, )
PMC2735462__F3: CYLD, IRF3, MAVS, TANK, TRADD
  Ubiquitin in NFKB Signaling (Pathway Figure Optical Character Recognition, )
PMC2921274__F4: FYN, LCK, PTEN, RHOA
  Eph receptors and ephrins in cancer: bidirectional signaling and beyond (Pathway Figure Optical Character Recognition, )
PMC2871322__F3: AVP, LPO, NTS, SON
  Schematic diagram of the forebrain neurocircuitry and peripheral inputs underlying the influences of osmotic and peripheral angiotensin II (Ang II) on sympathetic outflow and the baroreflex (Pathway Figure Optical Character Recognition, )
PMC2812698__F1: CDC42, MID1, MID2
  Signalling pathways that regulate cell wall remodelling of Candida albicans (Pathway Figure Optical Character Recognition, )
PMC10034899__F1: HMGB1, IL6, NLRP3
  Sirtuins in attenuating plaque vulnerability in atherosclerosis (Pathway Figure Optical Character Recognition, )
PMC2805399__F8: FAS, FASLG, MMP2, NFKB1, SP1, TIMP2
  A proposed working model of the complex Sertoli cell-germ cell interaction describing the mechanism by which Sertoli cells trigger germ cell apoptosis following MEHP-induced Sertoli cell injury (Pathway Figure Optical Character Recognition, )
PMC2955448__F1: ACLY, FAS, HMGCR, MAPK1, PTEN
  Pathogenesis of prostate cancer: from molecular to metabolic alterations (Pathway Figure Optical Character Recognition, )
PMC2930269__F2: ABCB1, ABCG2, CD47, MGMT
  CSCs drug resistance methodology (Pathway Figure Optical Character Recognition, )
PMC3248866__F2: BAX, EGF, EGFR, SRC
  HPV 16 E5 enhances growth factor signalling pathways (Pathway Figure Optical Character Recognition, )
PMC2894844__F7: GSK3B, ILK, PDK1, PDK2
  Schematic drawing of Akt/GSK-3B/tau signaling (Pathway Figure Optical Character Recognition, )
PMC2829067__F1: AIM2, CDC42, IL1B, NOD2, RAC1, RHOA
  Caspase-1 Activation via Rho GTPases: A Common Theme in Mucosal Infections? (Pathway Figure Optical Character Recognition, )
PMC3142564__F3a: EGFR, ERBB2, MTOR
  Targeting the phosphoinositide 3-kinase (PI3K) pathway in cancer (Pathway Figure Optical Character Recognition, )
PMC2854673__F1: CD14, CDC42, RHO, SYK, TLR4, VAV1
  Minimally oxidized LDL induces TLR4-dependent lipoprotein uptake by macrophages (Pathway Figure Optical Character Recognition, )
PMC3234494__F3: IRF3, IRF7, NOD2
  Cytosolic RNA sensors (Pathway Figure Optical Character Recognition, )
PMC2743935__F5: REST, TRPM4, TRPM5
  Calcium signalling and cell-fate choice in B cells (Pathway Figure Optical Character Recognition, )
PMC3197200__F2: EIF4E, FGFR3, IGF1, IGF1R, MST1, PTEN
  Intracellular signaling pathways regulating growth (Pathway Figure Optical Character Recognition, )
PMC3244904__F4: ACY1, INS, PC, PGP, PSD
  Eukaryotic Phospholipid Synthesis and Editing.G3P produced by GPDH is converted to PA by sequential acylation reactions regulated by GPAT and LPAAT (Pathway Figure Optical Character Recognition, )
PMC2915738__F7: ADAM17, EGFR, PDGFB, PDGFRB
  Metalloproteinase-dependent cross-talk between the PDGFRB and the EGFR/ERK1/2 signaling pathway (Pathway Figure Optical Character Recognition, )
PMC3126020__F2: BCL2, PTCH1, SMO, SUFU
  Targeting the Hedgehog pathway in cancer (Pathway Figure Optical Character Recognition, )
PMC3035565__F11: PAK1, RAC1, RHOA, WNK1, WNK2, WNK4
  WNKs: atypical protein kinases with pleiotropic actions (Pathway Figure Optical Character Recognition, )
PMC2939266__F3: DRD2, EIF4E, MTOR, PDK1, PTEN
  Dopamine-sensitive signaling via adenylyl cyclase (AC), phospholipase C (PLC), and phosphatidylinositol-3-kinase (PI3K) systems (Pathway Figure Optical Character Recognition, )
PMC3083967__F5: MTOR, PTEN, RICTOR, SGK1, TSC1, TSC2
  Key regulators of the mammalian target of rapamycin signaling pathway (Pathway Figure Optical Character Recognition, )
PMC3019079__F1: CBS, MTHFR, MTR, MTRR, RFC1
  The homocysteine and folate metabolic pathway (Pathway Figure Optical Character Recognition, )
PMC2889025__F2: ATM, ATR, MDM2, MYC
  P53 stabilization (Pathway Figure Optical Character Recognition, )
PMC2750148__F2: MYD88, TAB2, TRAF6, UBC
  NFKB signal transduction (Pathway Figure Optical Character Recognition, )
